# combined oxidative phosphorylation deficiency 24

Organism: Drosophila melanogaster
Source: Alliance of Genome Resources disease annotations
Evidence codes: IEA electronic annotation

A combined oxidative phosphorylation deficiency typically characterized by delayed neurodevelopment, refractory seizures, hypotonia, and hearing impairment that has material basis in homozygous or compound heterozygous mutation in the NARS2 gene on chromosome 11q14.1.

Associated genes (1):
- AsnRS-m (Asparaginyl-tRNA synthetase, mitochondrial): implicated via orthology, IEA based on NARS2 (Hsa)

Identifier: DOID:0111485
Synonyms: COMBINED OXIDATIVE PHOSPHORYLATION DEFECT TYPE 24; COXPD24
Parent terms: is a autosomal recessive disease; is a combined oxidative phosphorylation deficiency
